Organism: Homo sapiens
Source: Orphanet rare diseases and associated genes

Associated genes (1):
- COG6 (component of oligomeric golgi complex 6): disease-causing germline mutation(s), PMID:23606727

Disease: Hypohidrosis-enamel hypoplasia-palmoplantar keratoderma-intellectual disability syndrome
Hypohidrosis-enamel hypoplasia-palmoplantar keratoderma-intellectual disability syndrome is a rare, genetic, syndromic intellectual disability disorder characterized by severe intellectual disability with significant speech and language impairment, hypohydrosis (often resulting in hyperthermia) with normal sweat gland appearance, tooth enamel hypoplasia, palmoplantar hyperkeratosis and a high frequency of acquired microcephaly. Mild facial dysmorphism, including lateral flaring of the eyebrows, broad nasal tip, and thick vermilion border, may also be observed.
Identifier: ORPHA:363523
Parent terms: is a Autosomal recessive disease with diffuse palmoplantar keratoderma as a major feature; is a Rare syndromic intellectual disability without multiple congenital anomalies/dysmorphic syndrome; is a Rare disease with odontological manifestation
